# regulation of macrophage colony-stimulating factor production

Organism: Homo sapiens
Source: miEAA, miRPathDB GO Biological process mature

microRNAs (2):
hsa-miR-561-3p hsa-miR-9-5p
